Organism: Drosophila melanogaster
Source: FlyEnrichr library GO Molecular Function 2018
Set type: genes annotated to a Gene Ontology molecular function

Genes (10):
- CG11155 (uncharacterized protein)
- clumsy (clumsy)
- Ekar (Eye-enriched kainate receptor)
- GluRIIA (Glutamate receptor IIA)
- GluRIIB (Glutamate receptor IIB)
- GluRIIC (Glutamate receptor IIC)
- GluRIID (Glutamate receptor IID)
- GluRIIE (Glutamate receptor IIE)
- Ir21a (Ionotropic receptor 21a)
- Ir93a (Ionotropic receptor 93a)

Set: neurotransmitter receptor activity involved in regulation of postsynaptic membrane potential (GO:0099529)
